cytokine receptor binding
Canis lupus familiaris, Gene Ontology annotations

Binding to a cytokine receptor.

Identifier: GO:0005126
Synonyms: hematopoietin/interferon-class (D200-domain) cytokine receptor binding
Parent terms: is a signaling receptor binding
Child terms with annotated genes: ciliary neurotrophic factor receptor binding (5); erythropoietin receptor binding (3); granulocyte macrophage colony-stimulating factor receptor binding (1); granulocyte colony-stimulating factor receptor binding (1); growth hormone receptor binding (5); type I interferon receptor binding (8); type II interferon receptor binding (1); interleukin-2 receptor binding (5); interleukin-3 receptor binding (2); interleukin-4 receptor binding (2); interleukin-5 receptor binding (1); interleukin-6 receptor binding (4); interleukin-7 receptor binding (2); interleukin-9 receptor binding (1); interleukin-10 receptor binding (1); interleukin-12 receptor binding (5); interleukin-13 receptor binding (1); leukemia inhibitory factor receptor binding (2); oncostatin-M receptor binding (1); prolactin receptor binding (1); interleukin-1 receptor binding (11); interleukin-1 receptor antagonist activity (1); macrophage colony-stimulating factor receptor binding (2); transforming growth factor beta receptor binding (17); neurotrophin receptor binding (6); vascular endothelial growth factor receptor binding (11); stem cell factor receptor binding (4); interleukin-15 receptor binding (1); tumor necrosis factor receptor superfamily binding (35); chemokine receptor binding (55); interleukin-18 receptor binding (1); interleukin-20 receptor binding (1); interleukin-22 receptor binding (1); interleukin-23 receptor binding (2); interleukin-27 receptor binding (2)
Aspect: molecular function
Evidence codes: IBA biological aspect of ancestor; IEA electronic annotation

Genes annotated directly (1):
- IL12B (interleukin 12B): contributes to, IEA

Genes annotated directly: enables, IEA (23):
- IFNA5 (interferon, alpha 5)
- IFNA7 (interferon, alpha 7)
- IFNB1 (interferon beta 1)
- IFNK (interferon kappa)
- IL13 (interleukin 13)
- IL15 (interleukin 15)
- IL17F (interleukin 17F)
- IL21 (interleukin 21)
- IL31 (interleukin 31)
- IL4 (interleukin 4)
- JAK1 (Janus kinase 1)
- JAK2 (Janus kinase 2)
- JAK3 (Janus kinase 3)
- LOC100683045 (interferon alpha-1/2)
- LOC100683567 (interferon alpha-1/2-like)
- LOC100686162 (interferon alpha-2-like)
- LOC119876809 (interferon alpha-1/2)
- LOC611406 (interferon alpha-1/2-like)
- MIF (macrophage migration inhibitory factor)
- MYD88 (MYD88 innate immune signal transduction adaptor)
- O97945
- P81255
- TYK2 (tyrosine kinase 2)

Genes annotated directly: enables, IBA (4):
SOCS3, CISH, SOCS2, A0A8I3NLZ1

Further genes annotated to more specific terms (175):
IL6, LOC480601, CCL26, TNFSF10, BDNF, CCL3, IL38, IL34, CCL5, PGF, VEGFC, HSF4, LOC119879418, IL23R, CCL21, NES, CXCL12, IL20, CXCL14, IL27, PIBF1, IL1A, CCL4, PYCARD, TSLP,
IL18, SMURF1, RNF41, NTF4, TNF, CCL19, TFF2, CCL17, TRIP6, TLR9, SMAD7, IL36B, CDH5, LIFR, RASL11B, FRS2, IL12A, PDCL3, CCL22, CCDC88A, CNIH4, DEFB1, TRIM37, CCL25, CRLF1,
CMTM1, CCL24, CXCL17, A0A8I3RUT4, TGFBR3, TNFSF14, SMAD6, TGFBRAP1, CCL28, CCL7, MSMP, CXCL13, TGFBR2, CX3CL1, TNFSF4, FADD, S100A14, CXCL8, CCL23, CADM4, OSM, LTA, TNFSF13B, DEFB109B, TNFSF15,
CCRL2, CX3CR1, CSF3, CCL14, PPBP, TIMM50, TGFB1, SPRED2, KITLG, IL9, TNFSF11, NGF, ENG, NTF3, TRAF4, FEM1B, CXCL10, CD40LG, A0A8I3NB07, CCL1, LTB, VEGFA, TNFSF13, CSF2, TNFSF8,
IL6R, CXCL16, FERMT2, TGFB2, TNFSF12, EDA, IL36RN, ZFP91, DEFB114, VEGFB, IL36G, PRL, CXCL11, IL2, A0A8I3NEV4, IL1RN, CCL2, IL12RB1, SIVA1, IL5, GPR15LG, SYK, A0A8I3S210, CCL13, GREM1,
TLR5, NARS1, ECM1, VEGFD, LOC106557449, CCL8, DEFB4A, EBI3, A0A8I3MTT2, DEFB110, PLCG1, TRAF2, TGFB3, A0A8I3MUT0, IFNG, ERAP1, LRG1, EPO, LOC490387, GH1, CCR2, IL3, GATA3, TRAF6, CBD103,
RIPK1, SPRED1, TNFSF18, A0A8I3S2K6, CKLF, LEFTY1, TRAF3, IL7, FASLG, AMH, CD70, ITCH, SH2B3, RHEX, CCL20, TMBIM1, CCL16, OSMR, IL1B, TRAF5, IL10, IL23A, USP15, LIF, CSF1
